# hypandrium

Organism: Drosophila melanogaster
Source: FlyBase phenotype annotations (phenotypic class, or the anatomical structure affected)

The male ninth abdominal sternite which extends beneath the phallus. Its posterior ends are dorsally connected to the aedeagal sheath. The hypandrium is composed of the gonocoxite posteriorly, the hypandrial phragma anteriorly and the hypandrial transverse rod in between.

Genes whose perturbation gives this phenotype (3):
- bi (bifid): bi<omb-282> PMID:10446270
- Abd-B (Abdominal B): Abd-B<unspecified> (cell autonomous, somatic clone) PMID:11152632
- en (engrailed): en<59> (somatic clone) PMID:6152896; en<57> (somatic clone) PMID:6152896; en<6> PMID:6418586; 5 more

Further genes annotated to more specific terms (3):
- cos (costa)
- hh (hedgehog)
- smo (smoothened)

Identifier: FBbt:00004847
Synonyms: male abdominal sternite 9; novasternum
Parent terms: is a abdominal sternite; is a phallic sclerite; part of adult abdominal segment 9
Child terms with annotated genes: gonocoxite (5)
